Compound: PD228785
Species: Homo sapiens
Database: Probes & Drugs

Targets (12):
- FTL (ferritin light chain): biochemical pActivity 4.55
- RORC (RAR related orphan receptor C): biochemical pActivity 4.75
- RAD51 (RAD51 recombinase): biochemical pActivity 5.06
- KMT2A (lysine methyltransferase 2A): biochemical pActivity 4.7
- MEN1 (menin 1): biochemical pActivity 4.7
- DNAB: biochemical pActivity 4.74
- LMNA (lamin A/C): biochemical pActivity 4.95
- HTT (huntingtin): biochemical pActivity 5.1
- MAPK1 (mitogen-activated protein kinase 1): biochemical pActivity 4.4
- ALDH1A1 (aldehyde dehydrogenase 1 family member A1): biochemical pActivity 4.4
- TGR: biochemical pActivity 4.55
- MAPT (microtubule associated protein tau): biochemical pActivity 4.72
